Organism: Homo sapiens
Source: miEAA, miRTarBase mature

microRNAs (8):
hsa-miR-1324, hsa-miR-140-3p, hsa-miR-4768-5p, hsa-miR-6833-3p, hsa-miR-6835-3p, hsa-miR-6845-3p, hsa-miR-6871-3p, hsa-miR-6873-3p

microRNA set: FAM3D
